# fraxetin 5-hydroxylase activity

Organism: Arabidopsis thaliana
Source: Gene Ontology annotations
Aspect: molecular function
Evidence codes: IDA direct assay; IEA electronic annotation

Catalyzes the reaction fraxetin+ NAD(P)H + 02= sideretin + NAD(P)(+) + H20.

Genes annotated directly (1):
- CYP82C4 (cytochrome P450, family 82, subfamily C, polypeptide 4): enables, IDA PMID:29581584; IEA

Identifier: GO:0106144
Parent terms: is a oxidoreductase activity, acting on paired donors, with incorporation or reduction of molecular oxygen, reduced flavin or flavoprotein as one donor, and incorporation of one atom of oxygen
